ClinVar Gene-Phenotype Associations
Organism: Homo sapiens
Source: Harmonizome
SNP-phenotype associations curated by ClinVar users from various sources

## Bosch-boonstra-schaaf optic atrophy syndrome
Genes: NR2F1

## Hemolytic anemia due to hexokinase deficiency
Genes: HK1

## Hyperphenylalaninemia, bh4-deficient, a, due to partial pts deficiency
Genes: PTS

## Bartter syndrome type 3
Classic Bartter syndrome is a type of Bartter syndrome (see this term), characterized by a milder clinical picture than the antenatal/infantile subtype, and presenting with failure to thrive, hypokalemic alkalosis, increased levels of plasma renin and aldosterone, low blood pressure and vascular resistance to angiotensin II. (Orphanet Rare Disease Ontology, Orphanet_93605)
Genes: CLCNKB

## Hemorrhagic destruction of the brain, subependymal calcification, and cataracts
Genes: JAM3

## Hypophosphatemic rickets, autosomal recessive, 2
Genes: ENPP1

## Combined oxidative phosphorylation deficiency 5
Genes: MRPS22

## Rienhoff syndrome
Genes: TGFB3

## Tyrosinemia type 2
Genes: TAT

## Renal cell carcinoma, papillary, 1
Genes: MET

## Tricho-dento-osseous syndrome
Genes: DLX3

## Enlarged vestibular aqueduct syndrome
Genes: FOXI1, KCNJ10, SLC26A4

## Mental retardation, autosomal recessive 18
Genes: MED23

## Dilated cardiomyopathy 1N
Genes: TCAP

## Exocrine pancreatic insufficiency, dyserythropoietic anemia, and calvarial hyperostosis
Genes: COX4I2

## WFS1-Related Disorders
Genes: WFS1

## Protan defect
Genes: OPN1LW

## Epileptic encephalopathy, early infantile, 28
Genes: WWOX

## Hermansky-Pudlak syndrome 4
Genes: HPS4

## Myofibrillar myopathy, ZASP-related
Genes: LDB3

## Left ventricular noncompaction 5
Genes: MYH7

## Frontonasal dysplasia
Genes: ALX3

## Atelosteogenesis type 3
Atelosteogenesis III (AOIII) is a skeletal dysplasia characterized by short limbs dysmorphic facies and diagnostic radiographic findings. (Orphanet Rare Disease Ontology, Orphanet_56305)
Genes: FLNB

## Combined oxidative phosphorylation deficiency 18
Genes: SFXN4

## Noonan's syndrome
Genes: RAF1

## Coenzyme Q10 deficiency, primary, 6
Genes: COQ6

## Diamond-Blackfan anemia 1
Genes: RPS19

## Arrhythmogenic right ventricular cardiomyopathy, type 2
Genes: RYR2

## Loeys-Dietz syndrome type 3
Genes: SMAD3

## Ectrodactyly, ectodermal dysplasia, and cleft lip/palate syndrome 3
Genes: TP63

